endocardial cushion morphogenesis
Homo sapiens, Gene Ontology annotations

The process in which the anatomical structure of the endocardial cushion is generated and organized. The endocardial cushion is a specialized region of mesenchymal cells that will give rise to the heart septa and valves.

Identifier: GO:0003203
Parent terms: is a mesenchyme morphogenesis; part of heart morphogenesis; part of endocardial cushion development
Child terms with annotated genes: endocardial cushion formation (22); endocardial cushion fusion (4); inferior endocardial cushion morphogenesis (1)
Aspect: biological process
Evidence codes: IEA electronic annotation; ISS sequence or structural similarity

Genes annotated directly (9):
- ENG (endoglin): involved in, ISS (occurs in atrioventricular canal); ISS; IEA
- TGFB2 (transforming growth factor beta 2): involved in, ISS (occurs in atrioventricular canal); ISS; IEA
- BMP2 (bone morphogenetic protein 2): involved in, ISS
- SOX9 (SRY-box transcription factor 9): involved in, ISS
- HEY1 (hes related family bHLH transcription factor with YRPW motif 1): involved in, ISS
- APC (APC regulator of Wnt signaling pathway): involved in, ISS (part of heart valve development)
- MDM4 (MDM4 regulator of p53): acts upstream of or within, ISS
- NOS3 (nitric oxide synthase 3): involved in, ISS (part of aortic valve morphogenesis); IEA
- NOTCH1 (notch receptor 1): involved in, ISS; ISS (part of aortic valve morphogenesis); IEA

Genes annotated directly: involved in, ISS; IEA (8):
ADAMTS5, TBX20, BMPR1A, ISL1, TBX2, HEYL, ACVRL1, SMAD2

Further genes annotated to more specific terms (17):
ACVR1, APLNR, BMP5, BMP7, DCHS1, FGF8, GATA5, HEY2, NOG, RBPJ, ROBO1, ROBO2, SMAD4, SNAI1, SNAI2, TBX3, TGFBR2
